# COMPOUND 33 [PMID: 19364658]

Organism: Homo sapiens
Source: DGIdb

Targets (5):
- CHEK1 (checkpoint kinase 1): inhibitor; GuideToPharmacology
- CSNK1G1 (casein kinase 1 gamma 1): inhibitor; GuideToPharmacology
- MAPKAPK2 (MAPK activated protein kinase 2): inhibitor; GuideToPharmacology
- ROCK1 (Rho associated coiled-coil containing protein kinase 1): inhibitor; GuideToPharmacology
- RPS6KA1 (ribosomal protein S6 kinase A1): inhibitor; GuideToPharmacology
